Organism: Homo sapiens
Source: Rat Genome Database disease ontology annotations
Evidence codes: IAGP association of genotype and phenotype

Genes annotated directly (1):
- KCNJ11 (potassium inwardly rectifying channel subfamily J member 11): IAGP from ClinVar PMID:15580558

Disease: Developmental Delay, Epilepsy, and Neonatal Diabetes
Identifier: DOID:9007447
Synonyms: DEND SYNDROME
Parent terms: is a neonatal diabetes mellitus; is a epilepsy; is a Psychomotor Disorders
